Organism: Mus musculus
Source: Gene Ontology annotations
Aspect: molecular function
Evidence codes: IDA direct assay; IEA electronic annotation; ISO sequence orthology; ISS sequence or structural similarity

Genes annotated directly (5):
- Slc38a3 (solute carrier family 38, member 3): enables, ISS; ISO; IEA
- Slc38a4 (solute carrier family 38, member 4): enables, IDA PMID:23451088; ISS; ISO; IEA
- Slc6a15 (solute carrier family 6 (neurotransmitter transporter), member 15): enables, IDA PMID:16185194; IEA; ISO
- Slc38a1 (solute carrier family 38, member 1): enables, ISS; ISO; IEA
- Slc38a2 (solute carrier family 38, member 2): enables, ISS; ISO; IEA

Further genes annotated to more specific terms (5):
- Slc6a5 (solute carrier family 6 (neurotransmitter transporter, glycine), member 5)
- Slc38a7 (solute carrier family 38, member 7)
- Slc6a9 (solute carrier family 6 (neurotransmitter transporter, glycine), member 9)
- Slc6a17 (solute carrier family 6 (neurotransmitter transporter), member 17)
- Slc6a19 (solute carrier family 6 (neurotransmitter transporter), member 19)

GO term: neutral L-amino acid:sodium symporter activity
Enables the transfer of a solute or solutes from one side of a membrane to the other according to the reaction: neutral L-amino acid(out) + Na+(out) = neutral L-amino acid(in) + Na+(in).
Identifier: GO:0005295
Synonyms: neutral amino acid:sodium symporter activity
Parent terms: is a amino acid:sodium symporter activity; is a neutral L-amino acid transmembrane transporter activity
Child terms with annotated genes: glycine:sodium symporter activity (7); L-asparagine:sodium symporter activity (5); L-glutamine:sodium symporter activity (1)
